Disease: autosomal recessive intellectual developmental disorder 2
Species: Homo sapiens
Database: Rat Genome Database disease ontology annotations
Description: An autosomal recessive intellectual developmental disorder that has material basis in homozygous mutation in the gene encoding cereblon (CRBN) on chromosome 3p26.
Identifier: DOID:0081178
Synonyms: CRBN-related condition; INTELLECTUAL DISABILITY, AUTOSOMAL RECESSIVE 2; Mental Retardation, Autosomal Recessive 2; mental retardation, autosomal recessive 2A; MRT2; MRT2A
Parent terms: is a autosomal recessive intellectual developmental disorder
Evidence codes: EXP inferred from experiment; IAGP association of genotype and phenotype

Genes annotated directly (1):
- CRBN (cereblon): EXP from CTD; IAGP from OMIM; IAGP from ClinVar PMID:25741868
